microRNA set: GO0007320 insemination
Species: Homo sapiens
Database: miEAA, miRWalk GO mature

microRNAs (5):
- hsa-miR-320a-3p
- hsa-miR-335-5p
- hsa-miR-206
- hsa-miR-130a-3p
- hsa-miR-302a-3p
